Organism: Gallus gallus
Source: Gene Ontology annotations
Aspect: biological process
Evidence codes: IBA biological aspect of ancestor; IEA electronic annotation; ISS sequence or structural similarity

Genes annotated directly (5):
- A0A8V0YDX3: involved in, IEA
- FYCO1 (FYVE and coiled-coil domain autophagy adaptor 1): involved in, IBA; IEA
- RUFY4 (RUN and FYVE domain containing 4): involved in, IBA
- SMCR8 (Smith-Magenis syndrome chromosome region, candidate 8): involved in, IEA
- TOM1 (target of myb1 membrane trafficking protein): involved in, ISS; IEA

GO term: positive regulation of autophagosome maturation
Any process that activates or increases the frequency, rate or extent of autophagosome maturation.
Identifier: GO:1901098
Synonyms: activation of autophagosome maturation; positive regulation of autophagic vacuole fusion; positive regulation of autophagosome fusion; up regulation of autophagic vacuole fusion; up regulation of autophagic vacuole maturation; up regulation of autophagosome maturation
Parent terms: is a positive regulation of organelle organization; is a positive regulation of macroautophagy; is a positive regulation of protein-containing complex disassembly; is a regulation of autophagosome maturation
Regulates: positively regulates autophagosome maturation
